# lymphocyte chemotaxis (GO:0048247)

Organism: Homo sapiens
Source: miEAA, GO Annotations indirect mature

microRNAs (231):
hsa-let-7f-5p, hsa-let-7g-3p, hsa-miR-1-3p, hsa-miR-106a-5p, hsa-miR-106b-5p, hsa-miR-1199-5p, hsa-miR-1228-3p, hsa-miR-1236-3p, hsa-miR-124-3p, hsa-miR-1249-5p, hsa-miR-125a-5p, hsa-miR-1262, hsa-miR-1265, hsa-miR-1271-5p, hsa-miR-1273h-5p, hsa-miR-1277-5p, hsa-miR-128-3p, hsa-miR-130b-5p, hsa-miR-1321, hsa-miR-135b-3p, hsa-miR-146a-5p, hsa-miR-148b-3p, hsa-miR-149-3p, hsa-miR-155-5p, hsa-miR-17-5p,
hsa-miR-181a-5p, hsa-miR-181b-5p, hsa-miR-181c-5p, hsa-miR-181d-5p, hsa-miR-182-5p, hsa-miR-186-3p, hsa-miR-190a-3p, hsa-miR-192-5p, hsa-miR-195-5p, hsa-miR-206, hsa-miR-20a-5p, hsa-miR-20b-5p, hsa-miR-21-5p, hsa-miR-214-3p, hsa-miR-215-5p, hsa-miR-223-3p, hsa-miR-2277-3p, hsa-miR-2278, hsa-miR-23a-3p, hsa-miR-24-3p, hsa-miR-25-3p, hsa-miR-2681-3p, hsa-miR-26b-5p, hsa-miR-27b-3p, hsa-miR-302a-3p,
hsa-miR-302b-3p, hsa-miR-302c-3p, hsa-miR-302d-3p, hsa-miR-302e, hsa-miR-30b-3p, hsa-miR-30c-1-3p, hsa-miR-30c-2-3p, hsa-miR-3122, hsa-miR-3126-5p, hsa-miR-3150b-3p, hsa-miR-3175, hsa-miR-3202, hsa-miR-335-5p, hsa-miR-34a-5p, hsa-miR-34c-5p, hsa-miR-3667-5p, hsa-miR-3688-3p, hsa-miR-3689a-3p, hsa-miR-3689b-3p, hsa-miR-3689c, hsa-miR-372-3p, hsa-miR-373-3p, hsa-miR-383-3p, hsa-miR-3913-5p, hsa-miR-3929,
hsa-miR-3976, hsa-miR-4269, hsa-miR-4270, hsa-miR-4284, hsa-miR-4292, hsa-miR-4308, hsa-miR-4434, hsa-miR-4438, hsa-miR-4441, hsa-miR-4478, hsa-miR-449a, hsa-miR-449b-5p, hsa-miR-450a-1-3p, hsa-miR-4514, hsa-miR-4516, hsa-miR-4533, hsa-miR-454-5p, hsa-miR-4640-5p, hsa-miR-4651, hsa-miR-4659a-3p, hsa-miR-4659b-3p, hsa-miR-4663, hsa-miR-4685-5p, hsa-miR-4692, hsa-miR-4701-3p,
hsa-miR-4711-3p, hsa-miR-4716-3p, hsa-miR-4722-5p, hsa-miR-4723-5p, hsa-miR-4726-5p, hsa-miR-4728-5p, hsa-miR-4731-5p, hsa-miR-4735-5p, hsa-miR-4739, hsa-miR-4742-5p, hsa-miR-4753-3p, hsa-miR-4756-5p, hsa-miR-4764-5p, hsa-miR-4768-3p, hsa-miR-4768-5p, hsa-miR-4775, hsa-miR-4778-3p, hsa-miR-4784, hsa-miR-4793-3p, hsa-miR-4797-5p, hsa-miR-4798-3p, hsa-miR-485-5p, hsa-miR-490-5p, hsa-miR-495-3p, hsa-miR-5010-3p,
hsa-miR-5011-5p, hsa-miR-508-5p, hsa-miR-5089-5p, hsa-miR-5093, hsa-miR-512-3p, hsa-miR-518a-5p, hsa-miR-5190, hsa-miR-519d-3p, hsa-miR-520a-3p, hsa-miR-520b-3p, hsa-miR-520c-3p, hsa-miR-520d-3p, hsa-miR-520e-3p, hsa-miR-520g-3p, hsa-miR-520h, hsa-miR-526b-3p, hsa-miR-542-3p, hsa-miR-548ao-3p, hsa-miR-548au-3p, hsa-miR-5589-5p, hsa-miR-5698, hsa-miR-5703, hsa-miR-590-3p, hsa-miR-592, hsa-miR-593-3p,
hsa-miR-605-5p, hsa-miR-6077, hsa-miR-6079, hsa-miR-608, hsa-miR-6165, hsa-miR-619-5p, hsa-miR-625-5p, hsa-miR-6504-3p, hsa-miR-6506-5p, hsa-miR-6508-3p, hsa-miR-6512-3p, hsa-miR-6513-5p, hsa-miR-6515-3p, hsa-miR-665, hsa-miR-6715b-5p, hsa-miR-6720-5p, hsa-miR-6731-5p, hsa-miR-6732-5p, hsa-miR-6736-5p, hsa-miR-6742-3p, hsa-miR-6748-5p, hsa-miR-6751-3p, hsa-miR-6752-5p, hsa-miR-6753-5p, hsa-miR-6754-5p,
hsa-miR-6756-5p, hsa-miR-6758-5p, hsa-miR-6760-5p, hsa-miR-6766-5p, hsa-miR-6769a-5p, hsa-miR-6769b-5p, hsa-miR-6770-5p, hsa-miR-6776-5p, hsa-miR-6779-5p, hsa-miR-6780a-5p, hsa-miR-6785-5p, hsa-miR-6788-5p, hsa-miR-6791-5p, hsa-miR-6794-5p, hsa-miR-6795-5p, hsa-miR-6797-5p, hsa-miR-6798-5p, hsa-miR-6799-5p, hsa-miR-6807-5p, hsa-miR-6817-3p, hsa-miR-6818-3p, hsa-miR-6825-5p, hsa-miR-6833-3p, hsa-miR-6837-5p, hsa-miR-6842-5p,
hsa-miR-6849-3p, hsa-miR-6853-5p, hsa-miR-6856-5p, hsa-miR-6870-5p, hsa-miR-6873-3p, hsa-miR-6875-5p, hsa-miR-6883-5p, hsa-miR-6884-5p, hsa-miR-6887-5p, hsa-miR-6895-3p, hsa-miR-7106-5p, hsa-miR-7110-3p, hsa-miR-7110-5p, hsa-miR-7111-5p, hsa-miR-7113-5p, hsa-miR-7151-3p, hsa-miR-7152-3p, hsa-miR-766-3p, hsa-miR-766-5p, hsa-miR-7703, hsa-miR-7845-5p, hsa-miR-7850-5p, hsa-miR-7977, hsa-miR-8085, hsa-miR-887-5p,
hsa-miR-9-5p, hsa-miR-92a-3p, hsa-miR-93-5p, hsa-miR-942-5p, hsa-miR-96-5p, hsa-miR-98-5p
